# Plasmacytoid dendritic cell(pDC), Spleen

Organism: Mus musculus
Source: CellMarker 2.0
Tissue: Spleen
Condition: normal

Marker genes (3):
- Cd209a (CD209a antigen): experiment (PMID 33431694)
- Lifr (LIF receptor alpha): experiment (PMID 33431694)
- Lag3 (lymphocyte-activation gene 3): experiment (PMID 33431694)

Cell Ontology: CL:0000784
Papers: Altered ratio of dendritic cell subsets in skin-draining lymph nodes promotes Th2-driven contact hypersensitivity. Proceedings of the National Academy of Sciences of the United States of America 2021 (PMID 33431694)
